# arginine metabolic process

Organism: Homo sapiens
Source: Harmonizome dataset GO Biological Process Annotations 2023
Set type: biological process
Association: gene-biological process associations from curated gene annotations
Measurement: association by literature curation

The chemical reactions and pathways involving arginine, 2-amino-5-(carbamimidamido)pentanoic acid. (Gene Ontology, GO_0006525)

Genes (11):
- ADSL (adenylosuccinate lyase)
- ART4 (ADP-ribosyltransferase 4 (inactive) (Dombrock blood group))
- NOS1 (nitric oxide synthase 1)
- NOS2 (nitric oxide synthase 2)
- SLC39A8 (solute carrier family 39 member 8)
- DDAH1 (dimethylarginine dimethylaminohydrolase 1)
- DDAH2 (DDAH family member 2, ADMA-independent)
- ASS1 (argininosuccinate synthase 1)
- ARG1 (arginase 1)
- NOS3 (nitric oxide synthase 3)
- NAGS (N-acetylglutamate synthase)

Link: http://amigo.geneontology.org/amigo/term/GO_0006525
